# neutrophil mediated immunity (GO:0002446)

Organism: Mus musculus
Source: miEAA, GO Annotations indirect mature

microRNAs (10):
- mmu-miR-149-5p
- mmu-miR-367-3p
- mmu-miR-106a-5p
- mmu-miR-329-3p
- mmu-miR-362-3p
- mmu-miR-20b-5p
- mmu-miR-381-3p
- mmu-miR-3087-3p
- mmu-miR-539-3p
- mmu-miR-26a-5p
